Phenotype: small neurocranium
Species: Mus musculus
Database: Mouse Genome Informatics, Mammalian Phenotype annotations of single-gene genotypes
Description: decreased size of the bones of the skull enclosing the brain
Identifier: MP:0030315
Synonyms: decreased neurocranium size; reduced neurocranium size; small calvaria; small calvarium; small cranial vault
Parent terms: is a abnormal neurocranium morphology

Genes whose perturbation gives this phenotype (5):
- Fgf18 (fibroblast growth factor 18): Fgf18<tm1Dor>/Fgf18<tm1Dor> PMID:11937493
- Gja1 (gap junction protein, alpha 1): Gja1<tm1Kdr>/Gja1<tm1Kdr> PMID:11076975
- Runx3 (runt related transcription factor 3): Runx3<tm1Yg>/Runx3<tm1Yg> PMID:25605327
- Ryk (receptor-like tyrosine kinase): Ryk<tm1Stac>/Ryk<tm1Stac> PMID:10932185
- Spry2 (sprouty RTK signaling antagonist 2): Spry2<tm1.1Mrt>/Spry2<tm1.1Mrt> PMID:34423857
